Organism: Homo sapiens
Source: Alliance of Genome Resources disease annotations
Evidence codes: IAGP association of genotype and phenotype

Associated genes (1):
- ATXN10 (ataxin 10): implicated, IAGP

Disease: spinocerebellar ataxia 10
An autosomal dominant cerebellar ataxia that is characterized by gait ataxia, upper-limb ataxia, dysarthria and dysphagia, has material basis in mutation in the ATXN10 gene.
Identifier: DOID:0050960
Synonyms: ATXN10-RELATED DISORDER; SCA10; spinocerebellar ataxia type 10
Parent terms: is a autosomal dominant cerebellar ataxia
